Organism: Dictyostelium discoideum
Source: Gene Ontology annotations
Aspect: biological process
Evidence codes: IBA biological aspect of ancestor

Genes annotated directly (3):
- DDB_G0286131 (hypothetical protein): involved in, IBA
- sgtA (tetratricopeptide-like helical domain-containing protein): involved in, IBA
- DDB_G0270206 (hypothetical protein): involved in, IBA

Further genes annotated to more specific terms (3):
sec61a, sec61b, sec61g

GO term: post-translational protein targeting to endoplasmic reticulum membrane
The targeting of proteins to a membrane that occurs after their translation. Some secretory proteins exhibit posttranslational transport into the endoplasmic reticulum (ER) lumen: they are synthesized in their entirety on free cytosolic ribosomes and then released into the cytosol, where they are bound by chaperones which keep them in an unfolded state, and subsequently are translocated across the ER membrane.
Identifier: GO:0006620
Synonyms: posttranslational endoplasmic reticulum membrane targeting; posttranslational endoplasmic reticulum protein-membrane targeting; posttranslational protein endoplasmic reticulum membrane targeting; posttranslational protein targeting to endoplasmic reticulum membrane; posttranslational protein targeting to ER membrane; SRP-independent endoplasmic reticulum protein-membrane targeting
Parent terms: is a protein targeting to membrane; is a protein targeting to ER
Child terms with annotated genes: post-translational protein targeting to membrane, translocation (3)
